GOBP_RESPONSE_TO_BISPHENOL_A
Mus musculus, MSigDB 2026.2.Mm, GO biological process

response to bisphenol A

Exact source: GO:1903925

Members (5):
Dnmt1 Dnmt3a Mbd2 Mbd3 Slc1a1
